GO term: bone mineralization
Species: Homo sapiens
Database: Gene Ontology annotations
Description: The deposition of hydroxyapatite, a form of calcium phosphate with the formula Ca10(PO4)6(OH)2, in bone tissue.
Identifier: GO:0030282
Parent terms: is a biomineral tissue development; is a animal gross anatomical part developmental process; part of ossification
Child terms with annotated genes: bone mineralization involved in bone maturation (4)
Aspect: biological process
Evidence codes: IBA biological aspect of ancestor; IDA direct assay; IEA electronic annotation; IEP expression pattern; IMP mutant phenotype; ISS sequence or structural similarity; NAS non-traceable author statement

Genes annotated directly (16):
- ALPL (alkaline phosphatase, biomineralization associated): involved in, ISS; IBA; IEA
- ENPP1 (ectonucleotide pyrophosphatase/phosphodiesterase 1): involved in, IDA PMID:28652107
- CYP27B1 (cytochrome P450 family 27 subfamily B member 1): involved in, IEP PMID:17023519
- CLEC3B (C-type lectin domain family 3 member B): involved in, IDA PMID:7798325; IBA
- TUFT1 (tuftelin 1): involved in, NAS PMID:12489194
- SLC24A3 (solute carrier family 24 member 3): acts upstream of or within, ISS (occurs in femur)
- CER1 (cerberus 1, DAN family BMP antagonist): involved in, IMP PMID:19113921
- FGFR3 (fibroblast growth factor receptor 3): involved in, ISS PMID:20582225
- ASPN (asporin): involved in, IDA PMID:19589127
- SPP1 (secreted phosphoprotein 1): involved in, IBA; IEA
- MINPP1 (multiple inositol-polyphosphate phosphatase 1): involved in, NAS PMID:9923613
- IFITM5 (interferon induced transmembrane protein 5): involved in, IMP PMID:24519609; IBA
- IBSP (integrin binding sialoprotein): involved in, IBA
- SBDS (SBDS ribosome maturation factor): involved in, IMP PMID:17920346
- BGLAP (bone gamma-carboxyglutamate protein): involved in, NAS PMID:10486212
- ZBTB40 (zinc finger and BTB domain containing 40): involved in, NAS PMID:20554715

Genes annotated directly: involved in, IEA (5):
- PRICKLE1 (prickle planar cell polarity protein 1)
- PTH (parathyroid hormone)
- ANKH (ANKH inorganic pyrophosphate transport regulator)
- PTHLH (parathyroid hormone like hormone)
- MMP13 (matrix metallopeptidase 13)

Genes annotated directly: involved in, ISS (4):
ALOX15 EIF2AK3 FGFR2 BMP2

Genes annotated directly: involved in, ISS; IEA (4):
ATF4 FBXL15 LGR4 PHOSPHO1

Further genes annotated to more specific terms (3):
CCDC154, IGF1, LEP
